Organism: Homo sapiens
Source: ChEA3 tissue library, circulatory
Content: genes co-expressed with the factor in samples of this tissue

Co-expressed genes (300):
CTSK, PAMR1, AOX1, GRIA3, TBX15, TOPORSLP, KCND2, RP11-231C18.3, AIG1, PTGFR, RP11-403I13.4, RP11-507K12.1, PCDH18, CCDC89, SBSN, FRRS1, SPTBN4, PNMA8B, CYP19A1, IL36R, LAMA1, ADH5, WIPI1, IRX1, RPTN,
TNNC2, HAO2, HSD3B7, PPL, SLC66A3, BRINP1, FLYWCH1P1, AC092718.1, FAT3, CCN5, OR13E1P, CTD-2547E10.3, CLEC2A, RIMBP3, OR1N1, MMP27, LPAR1, RP3-354N19.1, OR2A1, RP11-756P10.7, RP11-152F13.10, PHB1P21, RP11-228G3.1, RP11-458D21.5, CTSL,
DNM1P47, AP000457.2, RP11-1236K1.8, ZBTB7C, KCNK15, E2F3P2, DPP4, RP11-757O6.7, QRSL1P2, PRKAG3, KANK2, SMYD3, PDGFRA, HFE, FAM90A6P, RP11-432M8.12, RIMKLBP2, SCG2, OR10G5P, THG1L, RP11-824M15.3, AC090625.1, PRKG2, BOD1P1, RP11-379P1.4,
KLF8P1, GRPEL2P1, CA12, TP63, SPATA20P1, ACOX2, ALDH3B1, AC007389.1, OR13F1, THBS2, PDZRN3, CDC14B, OR5H7P, SNX29P1, AC103563.7, OR2M1P, RP11-395C17.1, MID1IP1, DPYD, RP11-439M15.1, LGR6, CLIP4, URI1, COL6A3, TLN2,
TRIM2, TXNDC15, RP11-408E5.6, GPR79P, SLC39A6, FAS, FKBP9, GPNMB, ENPP7P12, HEPH, NR0B1, RP13-619I2.2, MME, UBE2Q2P4Y, UBE2Q2P5Y, SERINC1, OR2B7P, ENPP7P1, ELOA3BP, SATB2, CDON, AC127070.1, RP11-1H15.1, ADD3, CTSLP8,
CBR1, CPED1, RP11-702M1.2, AC005086.3, AC090094.1, DEPTOR, DDR2, MCHR1, RP11-118B18.3, UST, FAT1, AGA, PRKG1, TWIST2, SOCS5, PRRX1, MAB21L1, YBX1P7, ZSWIM1, DYNC2H1, NR3C1, SNX18, NKIRAS1, PDGFRB, APPL2,
SCG5, MEIS3, ARNT2, TBC1D23, ENPP2, CLCA2, CYBRD1, PELO, IL7, RP3-465N24.5, HLCS, CH17-39B16.2, RP11-863N1.4, FAP, PCYOX1, SLC2A10, DLG3, STAT2, DARS1, PRICKLE2, FAM106DP, PANX1, IGKV2OR2-10, SP9, RP11-638L3.2,
CH17-472G23.1, HSD11B1, MEIS3P1, STAMBPL1, GYPC, EML2, BICC1, RP11-762B21.5, TIGD6, OR13C4, RP11-37O16.8, TUSC3, TPST1, AKT2, CCDC136, MAN1A1, PJA1, PTPN13, RXFP4, DEPDC7, CPS1, C3orf18, RP11-822E23.4, OR1H1P, FBN1,
SEMA3C, CD63, RIDA, ARHGEF40, SPIN3, DRD1, USP17L11, SCFD1, CLDN12, RP11-548K12.2, EDA2R, RP11-644F5.12, SUGCT, OR4C49P, ABCA1, B3GNT9, ACO1, ARHGEF25, AC023908.1, CLMP, HDDC2, FER1L6, DSE, STXBP5, SLC22A15,
DLG5, PLIN2, LNPK, FGF7, CARS2, COL1A2, B4GALT4, ROR2, PAPPA2, AC130360.8, RP3-455E7.1, LARP6, RNF112, LCNL1, IGFBP6, MXRA8, IL1R1, MAP1A, ALDH9A1, METRNL, RHBDD1, PTPRS, FAM149A, STON2, ZNF558,
COL6A2, FZD1, SNURF, FAIM2, PID1, RDH5, COPZ2, SERPINB3, NEK10, NOTCH2, PLEKHG6, DNAI3, CNST, RP11-465I4.3, AC009237.8, SNX29, PRCD, PGRMC1, TAS1R3, CYP2U1, YAP1, TK2, AC003005.4, SAR1A, SGPP1,
LGALS3BP, LURAP1L, IFT57, LRP1, MSC, ADAMTS2, PELI3, HMGN2P35, MACROH2A2, PLXNA1, PKD2, FUT8, RP11-616K22.1, TSKS, RP11-113A11.3, MBOAT2, TPBG, HTR2A, PKDCC, KDM1B, AKR1C1, DCAF6, CPT2, TTC8, HSPA12A

Transcription factor: TWIST1 (twist family bHLH transcription factor 1)
